Organism: Homo sapiens
Source: Harmonizome dataset GO Biological Process Annotations 2015
Set type: biological process

Genes (101):
POLE3, MAP3K7, BRD1, ELP4, RUVBL1, TRIM16, EP400, KAT2A, CLOCK, SMARCA4, KAT14, SPI1, MEAF6, POLE4, NAT8B, BAG6, YEATS2, JADE3, APBB1, TCF3, SGF29, POR, GTF3C4, ING5, DMAP1,
NCOA2, NAA60, TAF5, EPC1, CHD5, TAF5L, ATAT1, MYOD1, TAF6L, MBD3, MED24, CRTC2, KAT7, MBIP, OGT, TADA2A, PHF20, ATF2, LDB1, TRRAP, SRCAP, MSL2, BRPF3, NAA50, KMT2A,
TADA3, TAF9, JADE2, SAP130, CDYL, JADE1, ING3, MECP2, PER1, TAF10, MORF4L1, HAT1, HCFC1, KAT5, IRF4, BRD4, YEATS4, CREBBP, KAT8, LEF1, EP300, BRD8, SUPT7L, SUPT3H, CPA4,
PCGF2, TAF1L, NAT8, NCOA3, MCRS1, KAT2B, USP22, NCOA1, BRPF1, KAT6A, OGA, KANSL1, TAF1, WDR5, ACTL6A, TADA1, MSL3, MSL1, KAT6B, KANSL3, BRCA2, ELP3, ING4, RUVBL2, KANSL2,
DR1

Set: internal peptidyl-lysine acetylation
The addition of an acetyl group to a non-terminal lysine residue in a protein. (Gene Ontology, GO_0018393)
Link: http://amigo.geneontology.org/amigo/term/GO:0018393
